# PMC10521544__F4

Organism: Homo sapiens
Source: Harmonizome dataset PFOCR Pathway Figure Associations 2024
Set type: pathway
Association: protein-pathway associations extracted from figures in published literature
Measurement: association by literature curation

Luteolin-target-pathway network (Pathway Figure Optical Character Recognition, )

Genes (92):
IFNG MAPK8 CDK4 PTK2 TP73 TBK1 IL13 CD40 BCL2L1 VEGFA PKN1 IL3 EGFR BIRC2 PDGFB SFN CSF2 BAX CDK2 FGF2 MMP13 IFNB1 VEGFB PLK1 TLR4
TNFSF10 ICAM1 RELA FOSB CCL5 PIK3CG NFKBIA CAT TNF MAP10 TGFB1 AKT1 MAPK9 CCL3 CCNB3 MDM2 MAPK3 COL4A3 AGER HMOX1 SLC2A4 MCL1 JUND CCND1 MMP3
NFKB1 ACTA2 CXCL8 PTEN CXCL10 TP63 PIM1 CDK1 HIF1A ERBB2 SRC JUN MMP2 EGR1 MMP1 PRKACA ALK CXCL12 CD40LG MAP3K7 PFKFB3 IL1B IL4 CASP9 BCL2
CCL2 CASP1 CSNK2A1 VWF CASP7 IL5 CCNB2 MYD88 KDR IGF1R CDK6 EGF SYK CHUK CASP3 FAS AHR

Study: PMC10521544
Link: https://pfocr.wikipathways.org/figures/PMC10521544__F4.html
